Organism: Homo sapiens
Source: Human Phenotype Ontology gene annotations

Genes with this phenotype in their diseases (3):
- GNA11 (G protein subunit alpha 11): Autosomal dominant hypocalcemia (ORPHA:428, very frequent)
- CASR (calcium sensing receptor): Autosomal dominant hypocalcemia (ORPHA:428, very frequent)
- PGM3 (phosphoglucomutase 3): PGM3-CDG (ORPHA:443811, occasional); immunodeficiency 23 (OMIM:615816)

Further genes annotated to more specific terms (2):
- TNRC6A (trinucleotide repeat containing adaptor 6A)
- RAPGEF2 (Rap guanine nucleotide exchange factor 2)

Phenotype: Cortical myoclonus
Cortical myoclonus mainly affects the distal upper limbs and face, which reflects the largest cortical representations of these body areas. It is often focal, but may be multifocal, bilateral or generalized, as a consequence of intracortical and transcallosal spreading of abnormal activity. It typically occurs on voluntary action and may affect speech and gait. Cortical myoclonic jerks are stimulus sensitive, typically to touch, but sensitivity to visual stimuli is also described. Most patients with cortical myoclonus have both positive myoclonus and NM, occurring either independently or together as a complex of the two kinds of myoclonus. If cortical myoclonus is prolonged and lasts for hours, days or weeks, it is called epilepsia partials continua and is considered to be a rare form of focal epileptic status. Focal cortical myoclonus almost always points to an underlining lesion of the sensori-motor cortex, which produces hyperexcitability (e.g. vascular, inflammatory or neoplastic).
Identifier: HP:0040148
Parent terms: is a Myoclonus
Child terms with annotated genes: Myoclonic tremor (2)
